testis
Drosophila melanogaster, FlyBase phenotype annotations (phenotypic class, or the anatomical structure affected)

Tube of the male reproductive system connected to the seminal vesicle at the basal end. It is a tube 1.9mm long and 90-100 micrometers in diameter, with the basal half helically coiled and the distal half forming a freely extended arc. The coiled portion is spirally wound twice around a center occupied by the testicular duct and the distal portion of the seminal vesicle. The wall of the testis consists of two very thin layers containing widely spaced nuclei: an inner sheath and an outer sheath composed of small flattened polygonal cells that contain yellow pigment granules. The development of germline cells takes place in the testis.

Identifier: FBbt:00004928
Parent terms: is a gonad; is a male-specific anatomical entity; part of adult; part of male reproductive system
Child terms with annotated genes: waste bag (20); spermatozoon (175); testis sheath (6); germinal proliferation center (79); somatic cell of testis (59); male germline cyst (439); male fusome (8)
Further genes annotated only to more specific terms: 431

Genes whose perturbation gives this phenotype (160):
- Nop60B (Nucleolar protein at 60B): Nop60B<DL2011> PMID:12645924; Nop60B<DL4> PMID:12645924; Nop60B<mM176> PMID:12645924
- bol: bol<1> PMID:8657280; bol<1> PMID:8244010; bol<2> PMID:8657280; 2 more
- mt:CoII (mitochondrial Cytochrome c oxidase subunit II): mt:CoII<G177S> (temperature conditional) PMID:27481326; mt:CoII<G177S> (progressive, temperature conditional) PMID:27481326
- Klp61F: Klp61F<urc-1> PMID:15367580
- Stat92E: Stat92E<F> (heat sensitive) PMID:34898607
- Raf: Raf<11> PMID:11048723; Raf<400B8> PMID:11048723
- SMC2: SMC2<f06842> (adult stage, germline clone) PMID:27484291
- hop: hop<25> PMID:11752574; hop<2> PMID:11752575; hop<25>; 1 more
- Pen: oho31<k14401b> (larval stage) PMID:7790349
- udd: udd<0683-G4> PMID:35037046; udd<1> PMID:35037046
- Six4: Six4<131> PMID:11470409
- Usp47: Usp47<Evar1> PMID:8816485
- mxc: mxc<M1> PMID:28306023; mxc<G43> PMID:28306023; mxc<G46> PMID:28306023
- chic: chic<10> PMID:8244010; chic<14> PMID:8244010; chic<37> PMID:7600952
- salto (salto): salto<1> PMID:30601696
- sim (single-minded): sim<J1-47> PMID:12221007
- loqs: loqs<f00791> PMID:15918770
- sti: sti<1> PMID:15371536
- Dic61B (Dynein intermediate chain at 61B): Dic61B<f07138> PMID:22145020; Dic61B<ms21> PMID:18560179; Dic61B<ms21> PMID:22145020; 2 more
- csul: csul<e00797> PMID:16753561
- polo (polo): polo<2> PMID:9914376; polo<1> PMID:9914376
- mt:Cyt-b: mt:Cyt-b<Brownsville> (maternal effect) PMID:21407254
- vas (vasa): vas<EP812> PMID:39184915
- mfs(2)350: mfs(2)350<1> PMID:6777425
- ix: ix<5> (heat sensitive) PMID:12448853
- RpS3 (Ribosomal protein S3): RpS3<prv9> PMID:9539436
- twy: twy<m2> (adult stage) PMID:34357392; twy<NPΔ25> (adult stage) PMID:34357392
- wam: wam<KO> PMID:32387369
- Pif1A (PFTAIRE-interacting factor 1A): Pif1A<Z3-5009> PMID:35328431
- mei-P26: mei-P26<1> PMID:10924472; mei-P26<mfs1> PMID:10924472
- dia: dia<1> PMID:8244010
- ord (orientation disruptor): ord<1> PMID:6821250
- tkv: tkv<ca.bam> PMID:21145463; tkv<4> (germline clone) PMID:14653996
- Hinfp: Hinfp<B> (pupal stage) PMID:34620709
- lncRNA:TS23: lncRNA:TS23<KO> (adult stage) PMID:27516619
- Nup154: Nup154<tlp1> PMID:9732281; Nup154<01501> PMID:10511559; Nup154<RV5> PMID:10511559; 6 more
- abd-A: abd-A<iab4-45> PMID:1358590
- Pex10: Pex10<7> PMID:19933170; Pex10<10> PMID:19933170
- lncRNA:CR43484: lncRNA:CR43484<KO> (adult stage) PMID:27516619
- ovo: ovo<Δa2> PMID:10648246
- mip40: mip40<EY16520> PMID:17403774
- Pex2: Pex2<HP35039> PMID:19933170
- tws: tws<v158>
- ks-2: ks-2<15> PMID:9755204; ks-2<69> PMID:9755204; ks-2<23> PMID:9755204
- pcm (pacman): pcm<5> PMID:18652574; pcm<3> PMID:18652574
- Rsbp15: Rsbp15<ΔPKA> PMID:31281031; Rsbp15<KO> PMID:31281031
- tous: tous<MB01614> PMID:34822845
- eIF4G2: eIF4G2<nc32>
- Myo31DF: Myo31DF<L152> PMID:18836316; Myo31DF<souther> PMID:16598258; Myo31DF<L152> PMID:16598258; 1 more
- MAN1: MAN1<Δ81> PMID:18723885
- Smg5: Smg5<34Eb-2> PMID:12591244
- mTor: mTor<E161K> PMID:16219781; mTor<W1251R> PMID:16219781; mTor<A948V> PMID:16219781; 1 more
- Wnt2 (Wnt oncogene analog 2): Wnt2<99> PMID:9553045; Wnt2<E> PMID:9553045; Wnt2<L> PMID:9553045; 8 more
- Pex16: Pex16<1> PMID:21826223
- HDAC6: HDAC6<KO> (progressive) PMID:28966044
- sa: sa<1> PMID:8620860; sa<2> PMID:8620860
- eff: eff<12> PMID:8244010; eff<10> PMID:8244010; eff<11> PMID:8244010; 5 more
- dom: dom<k08108> (somatic clone) PMID:24244183
- kl-3: kl-3<28> PMID:9755204; kl-3<104b> PMID:9755204; kl-3<61> PMID:9755204
- lncRNA:iab4: lncRNA:iab4<45> PMID:1358590
- shv: shv<1> (progressive) PMID:27191715
- scu: scu<S152> PMID:9585418; scu<4058> PMID:9585418; scu<3127> PMID:9585418; 1 more
- Mad: Mad<B1> (germline clone) PMID:14653996
- comr: comr<z1340> PMID:12490562
- loco: loco<387> PMID:18387173; loco<318> PMID:18387173
- Inos (myo-inositol-1-phosphate synthase): Inos<ΔDF> PMID:29991509; Inos<KG07679> PMID:29991509
- scny: scny<roo> PMID:19217892
- tut: tut<1> PMID:25412508; tut<3> PMID:25412508; tut<4> PMID:25412508; 1 more
- Usp14: Usp14<f00779> PMID:31974276; Usp14<Δ32> PMID:31974276
- mora: mora<c02881> (third instar larval stage) PMID:20230755
- gbb: gbb<4> PMID:14653996
- Mgtor: Mgtor<k03905> (adult stage, clone of cells) PMID:26714316; Mgtor<k03905> (adult stage, germline clone) PMID:26714316
- spag4: spag4<6> PMID:30601696
- Hsp60C: Hsp60C<1> PMID:16385159
- Theg (Testicular haploid expressed gene): Theg<MB01798> PMID:30679029
- Rsph4a (Radial spoke head protein 4a): Rsph4a<Δ409> PMID:31281031
- msi: msi<1> PMID:16717192; msi<unspecified> PMID:16717192; msi<2> PMID:16717192
- Sry-delta: Sry-δ<unspecified> PMID:14704180
- larp (La related protein): larp<unspecified> PMID:17951964
- can (cannonball): can<4> PMID:8620860; can<10> PMID:8620860; can<2> PMID:8620860; 8 more
- Rsph1: Rsph1<Δ290> PMID:31281031
- alphaTub67C: αTub67C<Hsp70.PT> PMID:34017013; αTub67C<3> PMID:34017013
- sx: sx<1>
- lncRNA:CR42859: lncRNA:CR42859<KO> (adult stage) PMID:27516619
- tra: tra<F.K-IN> (somatic clone - tissue specific) PMID:39138201
- stet: stet<unspecified> (germline clone) PMID:12223409
- bgcn: bgcn<2> PMID:25412508; bgcn<QS2> PMID:16616121
- atlas: atlas<Δ> PMID:34478447
- fbl: fbl<1> PMID:19602483; fbl<1> PMID:8244010; fbl<00713> PMID:8244010
- Atg8b: Atg8b<16> PMID:33249988
- H: H<WA> PMID:38790181
- betaTub85D: βTub85D<9> PMID:2127579; βTub85D<7> PMID:2127579; βTub85D<6> PMID:2127579; 5 more
- rho-7: rho-7<CB-0229-3> PMID:16713954
- bel: bel<6> (adult stage) PMID:21775629
- chb: chb<v40> PMID:15240569; chb<EP3515> PMID:10899121; chb<5> PMID:15240569
- feo: feo<unspecified> PMID:15341744
- tomb: tomb<GS12862> PMID:17360778
- f36: f36<1>
- bam: bam<Δ86> (germline clone) PMID:14653996; bam<1> PMID:2279698; bam<Δ86> PMID:25412508
- dsh: dsh<1> PMID:31391193
- ms(3)HO5A: ms(3)HO5A<1>
- p53 (p53): p53<5A-1-4> (adult stage) PMID:28945745; p53<E8> (adult stage) PMID:28945745
- Det: Det<Z2775> (heat sensitive) PMID:21865602
- boc: boc<1> PMID:8244010
- mia (meiosis I arrest): mia<1> PMID:8620860
- Pex12: Pex12<f01300> PMID:19933170
- dsx: dsx<20> PMID:1901816
- Ubi-p63E: Ubi-p63E<12c> PMID:23884444
- Pink1: Pink1<B9> (adult stage) PMID:28945745
- Cyp40: Cyp40<KO> PMID:33176138
- Nemp (Nuclear envelope integral membrane protein): Nemp<RR1> (adult stage) PMID:32923640; Nemp<RR1> (larval stage) PMID:32923640
- acd(2)5N30: acd(2)5N30<5N30> PMID:9405700
- w: w<IR6RevII-8> PMID:12110602; w<IR6RevII-3> PMID:12110602; w<IR6RevII-4> PMID:12110602; 12 more
- pag: pag<S026332> PMID:15704116
- porin: porin<Rev8> PMID:20110367
- mir-316: mir-316<KO> PMID:33176138
- COX4L: COX4L<KO> PMID:35327978
- cue: cue<2> PMID:8244010
- heph: heph<2> PMID:8244010; heph<2> PMID:20616016; heph<1> PMID:8244010; 2 more
- His2Av: His2Av<810> (somatic clone) PMID:24244183
- Mhc: Mhc<ifm(2)RU2-3>; Mhc<ifm(2)RU2-2>
- hyd: hyd<1> PMID:7958417
- Pex13: Pex13<KG04339> PMID:19933170
- gish: gish<04895> (adult stage) PMID:28720768
- kl-5: kl-5<16> PMID:9755204
- lncRNA:CR43282: lncRNA:CR43282<KO> (adult stage) PMID:27516619
- Wow: Wow<ems1> PMID:7982560; Wow<γb> PMID:7982560; Wow<γe> PMID:7982560; 1 more
- PAPLA1: PAPLA1<1> PMID:28422159; PAPLA1<KO> PMID:25002678
- nclb: nclb<EY10712> PMID:21752937; nclb<1> PMID:21752937; nclb<2> PMID:21752937
- aly: aly<2> PMID:8620860; aly<8> PMID:8620860; aly<1> (heat sensitive) PMID:8620860; 4 more
- CG9222: Tssk2<KO> PMID:40335644
- ms(2)916: ms(2)916<916>
- Debcl: Debcl<27> (adult stage) PMID:28945745
- ball: ball<EP863>
- ifc: ifc<5> PMID:8244010; ifc<59I> PMID:9819060; ifc<des> PMID:9003299; 1 more
- ms(3)HO5B: ms(3)HO5B<1>
- WDY: WDY<C3> PMID:38216628
- magu: magu<del1> PMID:21723859; magu<KG76> PMID:21723859
- Rsph9: Rsph9<Δ235> PMID:31281031
- ida: ida<unspecified> PMID:11870214
- Blm: Blm<N1> (adult stage) PMID:22183041
- chinmo: chinmo<ST> (adult stage, progressive) PMID:25453558
- ex: ex<k12913> (adult stage, cell non-autonomous, somatic clone) PMID:18095349; ex<e1> (adult stage, cell non-autonomous, somatic clone) PMID:18095349; ex<AP49> (adult stage, cell non-autonomous, somatic clone) PMID:18095349
- lncRNA:CR42858: lncRNA:CR42858<EGFP> (adult stage) PMID:27516619; lncRNA:CR42858<KI.noP> (adult stage) PMID:27516619; lncRNA:CR42858<KO> (adult stage) PMID:27516619
- put: put<135> (germline clone) PMID:14653996
- Rsph3: Rsph3<Δ3-5> PMID:31281031
- Pex1: Pex1<s4868> PMID:19933170
- Zw10: Zw10<16> PMID:8794856; Zw10<4> PMID:8794856; Zw10<17> PMID:8794856
- lncRNA:CR43416: lncRNA:CR43416<KO> (adult stage) PMID:27516619
- Rtel1: Rtel1<xp157> (larval stage) PMID:34644293; Rtel1<xp409> (larval stage) PMID:34644293; Rtel1<xp171> (larval stage) PMID:34644293
- tj: tj<PL3> PMID:14578908; tj<z4735> PMID:14578908
- Tctp: Tctp<h59> (adult stage) PMID:27484291
- Diap1: Diap1<Apomut.αTub84B> PMID:18779587; Diap1<Apoliner.αTub84B> PMID:18779587
- nanos: nanos<18> PMID:10101171; nanos<53> PMID:10101171
- ms(3)Z2995: ms(3)Z2995<Z2995> PMID:15166148
- Fmr1: Fmr1<Δ50M> PMID:15183715
- ras: ras<l1> (heat sensitive) PMID:5274440
- Rexo5: Rexo5<c04255> (second instar larval stage) PMID:29045842
- PSMG1 (Proteasome assembly chaperone 1): PSMG1<f01807> PMID:30679029
- Brca2 (BRCA2, DNA repair associated): Brca2<KO> PMID:30207912
